Organism: Gallus gallus
Source: Gene Ontology annotations
Aspect: biological process
Evidence codes: IEA electronic annotation

Genes annotated directly (1):
- CUL5 (cullin 5): involved in, IEA

GO term: negative regulation of focal adhesion disassembly
Any process that stops, prevents, or reduces the frequency, rate or extent of a focal adhesion into its constituent components.
Identifier: GO:0120184
Parent terms: is a regulation of focal adhesion disassembly; is a negative regulation of cell-substrate junction organization
Regulates: negatively regulates focal adhesion disassembly
